# protein depropionylation

Organism: Mus musculus
Source: Gene Ontology annotations
Aspect: biological process
Evidence codes: IDA direct assay

The removal of a propionyl group from a residue in a peptide or protein.

Genes annotated directly (2):
- Sirt1 (sirtuin 1): involved in, IDA PMID:30026585
- Sirt7 (sirtuin 7): involved in, IDA PMID:30026585

Identifier: GO:0106230
Parent terms: is a protein deacylation
